# unc-55 (Nuclear hormone receptor unc-55)

Organism: Caenorhabditis elegans
Source: TFLink, small- and large-scale evidence

Targets (2858):
aagr-3 aak-1 aak-2 aakb-2 aakg-2 aakg-3 aakg-5 aars-1 aars-2 aat-3 aatf-1 abce-1 abcf-1 abcf-2 abcf-3 abhd-11.2 abhd-12 abhd-3.1 abhd-5.2 abi-1 abl-1 abtm-1 abts-1 abts-3 abu-13
acaa-2 acbp-1 acdh-13 acdh-3 acdh-9 ace-4 acin-1 acl-1 acl-12 acl-2 acl-3 acl-6 acl-8 acly-1 aco-1 aco-2 acp-2 acr-12 acr-14 acr-15 acr-7 acs-12 acs-16 acs-17 acs-19
acs-21 acs-4 act-1 act-2 act-3 act-4 acy-1 acy-3 ada-2 adah-1 adk-1 adm-2 adm-4 adpr-1 adr-1 adt-2 aex-5 agef-1 agl-1 ags-3 agt-2 agxt-1 aha-1 ahcy-1 ahsa-1
ain-1 aip-1 aipl-1 air-1 air-2 ajm-1 aka-1 akap-17A akir-1 akt-2 aldo-1 alg-1 alg-2 alg-5 algn-10 algn-13 algn-14 algn-5 algn-6 alh-1 alh-12 alh-6 alh-8 alh-9 allo-1
alx-1 aly-2 aly-3 ama-1 aman-2 amph-1 amx-3 anc-1 angl-1 ani-1 anmt-1 anmt-3 ant-1.1 apa-2 apb-1 ape-1 apg-1 apm-3 aps-1 aps-2 aps-3 apt-9 aptf-2 apy-1 aqp-2
aqp-9 ard-1 arf-1 arf-6 ari-1.1 ari-1.4 arid-1 arl-8 arle-14 arp-1 arp-11 arrd-15 arrd-19 arrd-22 arv-1 arx-2 arx-3 arx-4 arx-5 arx-6 arx-7 asb-2 asd-1 asd-2 asg-1
asg-2 ash-2 asic-2 asp-13 aspm-1 atad-3 atf-4 atf-6 atfs-1 atg-13 atg-16.1 atg-16.2 atg-18 atg-3 atg-4.1 atg-9 atg9 atgp-1 athp-1 atl-1 atm-1 atp-1 atp-2 atp-3 atp-4
atp-5 attf-2 attf-3 attf-5 atx-2 ave-1 baf-1 bag-1 bath-10 bath-25 bath-36 bath-38 bath-39 bath-40 bath-41 bath-42 bath-43 bath-5 bbs-9 bcat-1 bcc-1 bckd-1A bcl-7 ben-1 best-18
best-22 best-23 bet-2 bgal-1 bicd-1 bir-1 bir-2 bli-4 bli-6 blos-1 blos-4 blos-8 bmk-1 bmy-1 bra-1 bra-2 brc-1 brd-1 bre-1 bre-4 bre-5 btb-14 btb-4 btbd-10 btf-1
bub-1 bub-3 bud-31 C51G7.1 C51G7.5 cab-1 cacn-1 cah-1 cah-3 cah-4 cah-5 cal-1 cal-4 calf-1 calm-1 calu-1 calu-2 cam-1 cap-1 cap-2 capg-1 capg-2 car-1 cars-1 cas-1
cash-1 cav-2 cblc-1 cbp-1 ccar-1 ccb-1 ccch-3 cccp-1 ccdc-47 ccf-1 ccg-1 cchl-1 ccm-3 ccnk-1 ccr-4 cct-1 cct-2 cct-3 cct-4 cct-5 cct-6 cct-7 cct-8 ccz-1 cdc-14
cdc-37 cdc-42 cdc-48.1 cdc-48.2 cdc-6 cdc-7 cdc-73 cdf-1 cdgs-1 cdh-4 cdk-1 cdk-11.1 cdk-11.2 cdk-12 cdk-2 cdk-4 cdk-5 cdk-7 cdk-8 cdk-9 cdka-1 cdkr-3 cdl-1 cdt-1 cdt-2
cebp-1 cebp-2 cec-10 cec-4 cec-5 cec-7 ceclc-1 ceclc-5 ced-5 ced-7 cee-1 ceh-100 ceh-13 ceh-20 ceh-38 ceh-39 ceh-40 ceh-74 ceh-88 ceh-92 ceh-93 cel-1 cep-1 cept-2 ces-2
cest-16 cest-26 cest-5.1 cey-1 cey-4 cfap-36 cfim-1 cfim-2 cgh-1 chaf-1 chaf-2 chat-1 chc-1 chch-3 chd-1 chd-7 chdp-1 chil-24 chin-1 chk-1 chmp-7 chn-1 chp-1 chst-1 cht-3
cic-1 cids-1 cids-2 cima-1 cisd-3.1 cisd-3.2 cit-1.1 cit-1.2 cJTB-like cka-2 ckb-1 ckb-4 cki-1 cki-2 ckk-1 cku-80 cla-1 cle-1 clec-104 clec-115 clec-196 clec-233 clec-264 clec-53 clec-57
clec-87 clh-1 clh-5 clhm-1 clic-1 clp-2 clp-4 clp-9 clpf-1 clpp-1 clr-1 cls-2 clsp-1 clu-1 cmk-1 cmt-1 cnb-1 cnep-1 cnk-1 cnp-3 cnt-1 cnx-1 coa-3 coa-4 coa-5
cogc-2 cogc-4 cogc-6 cogc-8 coh-1 coh-3 col-157 col-185 col-2 col-38 col-63 col-68 col-71 col-72 col-8 col-89 com-1 comt-3 copa-1 copb-2 copd-1 cope-1 copg-1 copz-1 coq-3
cor-1 cox-10 cox-14 cox-4 cox-5A cox-5B cox-6A cox-6B cox-6C cox-7C cpd-2 cpf-1 cpf-2 cpg-4 cpi-1 cpi-2 cpl-1 cpn-3 cpna-3 cpna-5 cpsf-1 cpsf-2 cpsf-4 cpt-2 cpx-1
cpz-1 cra-1 crh-1 crh-2 crn-1 crn-7 crt-1 csa-1 csb-1 csc-1 csn-1 csn-5 ctf-4 ctf-8 ctl-3 ctr-9 cts-1 ctsa-1.1 cua-1 cuc-1 cul-1 cul-2 cul-3 cul-4 cup-14
cup-15 cup-16 cup-2 cup-5 cus-2 cutl-2 cutl-22 cutl-5 cwc-15 cwn-1 cya-1 cyb-1 cyb-3 cyc-1 cyc-2.1 cye-1 cyk-3 cyk-4 cyk-7 cyl-1 cyld-1 cyn-1 cyn-10 cyn-11 cyn-12
cyn-15 cyn-3 cyn-4 cyn-5 cyn-6 cyn-7 cyn-8 cyp-13A2 cyp-25A4 cyp-33C4 cyp-33C8 cyp-33C9 cysl-3 cytb-5.1 cyy-1 czw-1 daao-1 dad-1 daf-1 daf-10 daf-14 daf-15 daf-16 daf-18 daf-19
daf-2 daf-3 daf-31 daf-41 dagl-2 dao-5 dars-1 dbt-1 dcaf-1 dcap-1 dcap-2 dcn-1 dcp-66 dcs-1 ddb-1 ddo-2 ddp-1 ddx-15 ddx-17 ddx-19 deb-1 del-10 dhc-1 dhfr-1 dhhc-1
dhhc-10 dhhc-14 dhhc-4 dhhc-7 dhhc-9 dhod-1 dhs-1 dhs-11 dhs-13 dhs-2 dhs-25 dhs-8 dhs-9 did-2 dif-1 din-1 dip-2 disl-2 dlat-1 dlat-2 dlc-1 dld-1 dli-1 dlk-1 dlst-1
dml-1 dna-2 dnc-1 dnc-2 dnc-4 dnj-1 dnj-10 dnj-11 dnj-12 dnj-13 dnj-14 dnj-16 dnj-19 dnj-20 dnj-22 dnj-23 dnj-25 dnj-28 dnj-29 dnj-5 dnj-7 dnj-8 dnj-9 dnpp-1 dnsn-1
dog-1 dohh-1 dot-1.1 dpf-3 dph-2 dpl-1 dpm-3 dpy-14 dpy-17 dpy-18 dpy-22 dpy-23 dpy-26 dpy-27 dpy-30 drap-1 dre-1 drh-1 drh-3 drp-1 drr-2 dscc-1 dsh-2 duo-3 duox-2
dur-1 dur135 dus-2 duxl-1 dvc-1 dxbp-1 dyb-1 dyc-1 dyf-2 dyf-3 dyn-1 eaf-1 eak-7 ears-2 eas-1 eat-16 eat-17 eat-18 eat-6 ech-1.2 ech-2 ech-4 ech-5 ect-2 edc-4
eea-1 eef-1A.1 eef-1B.1 eef-1B.2 eef-1G eef-2 eel-1 efa-6 efhd-1 efl-1 efl-3 efr-3 egal-1 egg-5 egl-19 egl-21 egl-3 egl-30 egl-4 egl-44 egl-45 egli-1 ego-2 egrh-1 egrh-2
ehbp-1 ehs-1 eif-1 eif-1.A eif-2A eif-2Bbeta eif-2Bdelta eif-2Bepsilon eif-2beta eif-2Bgamma eif-2D eif-2gamma eif-3.B eif-3.C eif-3.D eif-3.E eif-3.G eif-3.H eif-3.I eif-3.J eif-6 ekl-1 ekl-4 ekl-5 ekl-6
elb-1 elks-1 elo-1 elo-2 elp-1 elpc-1 elpc-2 elpc-4 elt-1 emb-1 emb-27 emb-4 emb-5 emc-6 emr-1 endu-1 enpl-1 enri-1 ensa-1 ent-1 ent-2 ent-6 enu-3.1 enu-3.2 enu-3.3
enu-3.5 eor-1 eor-2 epc-1 epg-2 epg-4 epg-5 epg-6 epg-7 epg-8 epg-9 epi-1 epn-1 ept-1 erfa-1 erfa-3 ergi-3 erh-1 eri-5 eri-6 eri-6/7 eri-7 erm-1 ero-1 erp-44.1
ess-2 etr-1 ets-6 evl-14 evl-18 exc-5 exo-1 exoc-7 exoc-8 exos-2 exos-3 exos-4.1 exos-8 exos-9 F45E12.5 fahd-1 fan-1 farl-11 fars-1 fars-3 fat-3 fau-1 fbp-1 fbxa-10 fbxa-11
fbxa-128 fbxa-13 fbxa-137 fbxa-141 fbxa-145 fbxa-150 fbxa-153 fbxa-167 fbxa-24 fbxa-3 fbxa-37 fbxa-50 fbxa-63 fbxa-65 fbxa-66 fbxa-67 fbxa-76 fbxa-77 fbxa-90 fbxb-58 fbxb-85 fbxb-88 fbxc-19 fbxc-23 fbxc-33
fbxc-39 fbxc-44 fbxc-52 fbxc-54 fcd-2 fce-2 fcho-1 fem-1 fem-2 fem-3 fer-1 fib-1 fic-1 figl-1 fipp-1 fipr-17 fipr-20 fipr-21 fkb-1 fkb-2 fkb-6 fkb-7 FKBP-2 fkh-2 fkh-7
flap-1 fld-1 flh-3 fli-1 flp-13 flp-16 flp-20 flp-23 fncm-1 fnta-1 frg-1 frm-10 frpr-14 ftt-2 fubl-2 fubl-3 fum-1 fust-1 fzr-1 fzy-1 gad-1 gadr-6 gana-1 gap-1 gap-3
gar-3 gars-1 gas-1 gbas-1 gbb-2 gcc-1 gck-1 gcn-1 gcn-2 gcst-1 gcy-31 gcy-33 gdh-1 gei-14 gei-17 gei-4 gei-6 gei-8 gen-1 gex-2 gex-3 gfat-1 gfi-2 gfi-3 gfl-1
gfm-1 ggtb-1 gid-8 git-1 gkow-1 glb-1 glb-20 glb-27 glb-8 glc-2 gld-3 glit-1 gln-3 glo-4 glp-4 glr-6 glrx-10 gly-11 gly-12 gly-13 gly-20 gly-5 gly-7 gly-9 gmeb-1
gmn-1 gmps-1 gna-1 gnrr-5 gob-1 golg-2 gon-14 gon-4 gop-1 got-2.2 gpa-7 gpa-9 gpap-1 gpb-1 gpb-2 gpc-2 gpcp-1 gpd-2 gpi-1 gpr-1 gpr-2 gpx-6 gras-1 grk-1 grld-1
grp-1 gsa-1 gsp-2 gsr-1 gss-1 gst-1 gst-20 gst-24 gst-27 gst-30 gst-31 gst-43 gst-5 gst-9 gstk-1 gsy-1 gta-1 gtbp-1 gtf-2E2 gtf-2H3 gtsf-1 gut-2 gyf-1 hach-1 haf-2
haf-3 haf-6 haf-7 ham-3 har-1 hars-1 hasp-1 hat-1 hcf-1 hcp-1 hcp-2 hcp-3 hcp-4 hcp-6 hda-1 hda-11 hda-6 hel-1 hex-3 hgap-1 hgap-2 hgo-1 hif-1 hil-2 hil-3
hil-7 him-1 him-10 him-17 him-19 him-8 hinf-1 hint-3 hip-1 hipr-1 hira-1 his-1 his-2 his-24 his-3 his-35 his-4 his-41 his-48 his-72 hlb-1 hlh-1 hlh-11 hlh-2 hlh-30
hmg-1.1 hmg-1.2 hmg-11 hmg-12 hmg-20 hmg-4 hmg-6 hmgr-1 hmgs-1 hmp-1 hmr-1 hog-1 hop-1 hot-2 hpk-1 hpo-10 hpo-12 hpo-18 hpo-29 hpo-35 hpo-40 hpo-8 hpo-9 hpr-17 hpr-9
hrpa-1 hrpf-1 hrpf-2 hrpk-1 hrpl-1 hrpr-1 hrpu-1 hrpu-2 hsb-1 hsp-1 hsp-110 hsp-12.6 hsp-16.2 hsp-16.41 hsp-3 hsp-6 hsp-60 hsp-90 hsr-9 hst-1 hst-2 hst-6 htz-1 hum-2 hum-5
hut-1 hxk-1 hxk-2 hxk-3 hyl-2 hyls-1 iars-1 icd-1 icd-2 icln-1 icmt-1 icp-1 ida-1 idh-2 idha-1 idhb-1 idhg-1 ife-2 ife-3 ife-4 ifet-1 iff-1 iff-2 iffb-1 ifg-1
ift-43 ift-81 ify-1 igcm-4 iglr-1 ikb-1 ikke-1 ile-1 ile-2 ilkp-1 ilys-4 ima-1 ima-2 ima-3 imb-1 imb-2 imb-3 immp-1 immt-1 imp-2 imp-3 imph-1 impt-1 inf-1 inos-1
ins-39 insc-1 ints-1 ints-11 ints-2 ints-3 ints-4 ints-5 ints-6 ints-8 ints-9 ipgm-1 ipla-2 ipla-3 ipla-6 ipla-7 ipp-5 ippk-1 ire-1 irg-2 iscu-1 islo-1 isp-1 istr-1 isw-1
isy-1 itsn-1 ivns-1 ivph-3 jac-1 jhdm-1 jkk-1 jmjc-1 jmjd-1.2 jmjd-4 jnk-1 jph-1 jtr-1 jun-1 kal-1 kap kap-1 kars-1 kat-1 kbp-1 kbp-3 kbp-4 kbp-5 kcc-2 kcnl-2
kel-1 kel-3 kgb-1 kin-1 kin-20 kin-29 kin-3 kin-32 klc-1 kle-2 klp-11 klp-15 klp-16 klp-18 klp-19 klp-20 klp-7 knl-1 knl-2 knl-3 krr-1 ksr-2 kup-1 kvs-3 kvs-5
kxd-1 lact-4 lact-9 lap-2 larp-1 larp-5 lars-1 lbp-4 lcmt-1 ldh-1 ldp-1 lea-1 lec-1 lec-4 lect-2 lem-2 lem-3 lem-4 lep-2 let-19 let-2 let-268 let-391 let-4 let-413
let-49 let-504 let-607 let-630 let-70 let-711 let-716 let-721 let-754 let-858 let-92 let-99 lev-1 lev-11 lev-8 lev-9 lex-1 lfi-1 lgc-12 lgc-34 lgc-46 lgg-1 lgg-2 lgg-3 lgl-1
lid-1 lido-13 lido-18 lido-7 lido-8 lig-1 lig-4 lim-8 lim-9 lin-13 lin-14 lin-15B lin-17 lin-23 lin-24 lin-25 lin-28 lin-35 lin-36 lin-38 lin-39 lin-40 lin-42 lin-44 lin-45
lin-46 lin-49 lin-5 lin-53 lin-54 lin-59 lin-61 lin-66 lin-7 lin-9 lir-1 lir-3 lis-1 lit-1 lmd-2 lmd-3 lmp-1 lmtr-3 lnp-1 lntl-1 lonp-1 lpd-2 lpd-3 lpd-5 lpd-6
lpd-7 lpd-9 lpin-1 lpr-2 lpr-4 lrk-1 lron-10 lron-11 lron-15 lron-3 lron-8 lsd-1 lsm-1 lsm-4 lsm-5 lsm-6 lsm-7 lst-4 lst-5 lst-6 lsy-12 lsy-13 lsy-2 lsy-22 ltah-1.1
ltd-1 lurp-1 maa-1 mab-10 mab-20 mab-5 mab-9 maco-1 madf-10 madf-11 madf-2 madf-8 madf-9 maea-1 mafr-1 magu-1 mai-2 mak-1 mak-2 malt-1 mam-2 manf-1 mans-1 mans-3 maph-1.1
maph-1.3 marb-1 marc-6 mars-1 mask-1 mat-1 math-33 mau-2 max-1 mbd-2 mbf-1 mbk-1 mbk-2 mbl-1 mboa-6 mboa-7 mbtr-1 mca-1 mca-2 mca-3 mccc-1 mcd-1 mce-1 mcm-10 mcm-2
mcm-3 mcm-4 mcm-5 mcm-7 mcp-1 mcrs-1 mctp-1 mcu-1 mdf-1 mdf-2 mdh-1 mdh-2 mdl-1 mdt-1.2 mdt-18 mdt-19 mdt-22 mdt-26 mdt-6 mdt-8 mec-14 mec-17 mec-2 mec-3 mec-4
mec-6 mec-9 mei-1 mek-1 mek-5 mekk-3 mel-26 mel-28 mel-46 memb-1 memb-2 mep-1 mes-2 mes-4 mes-6 mesp-1 met-1 metl-1 metl-17 metl-2 metl-6 metr-1 mett-10 mev-1 mex-1
mfap-1 mff-2 mgat2 mib-1 mics-1 micu-1 mif-1 mif-3 mif-4 mig-1 mig-10 mig-13 mig-17 mig-18 mig-22 mig-23 mig-38 mig-5 mis-12 misc-1 mix-1 miz-1 mlc-1 mlc-2 mlc-5
mlcd-1 mlk-1 mma-1 mmcm-1 mnat-1 mnk mnk-1 moa-2 moag-4 mob-2 mob-3 mob-4 moc-3 mocs-1 mog-1 mog-3 mog-4 mog-5 mogs-1 mom-1 mpdu-1 mpk-1 mppb-1 mpst-1 mpz-1
mpz-3 mpz-5 mrck-1 mre-11 mrg-1 mrp-2 mrpl-1 mrpl-11 mrpl-12 mrpl-15 mrpl-16 mrpl-17 mrpl-18 mrpl-19 mrpl-2 mrpl-20 mrpl-23 mrpl-28 mrpl-34 mrpl-35 mrpl-36 mrpl-37 mrpl-39 mrpl-40 mrpl-44
mrpl-45 mrpl-47 mrpl-49 mrpl-55 mrpl-9 mrps-10 mrps-15 mrps-16 mrps-17 mrps-18A mrps-18B mrps-18C mrps-21 mrps-23 mrps-24 mrps-25 mrps-28 mrps-31 mrps-34 mrps-35 mrps-6 mrps-7 mrps-9 mrrf-1 mrs-2
mrt-2 msa-1 msra-1 mtch-1 mtcu-2 mtd-1 mtm-3 mtm-5 mtm-9 mtr-4 mtss-1 mtx-1 mus-101 mut-15 mut-16 mut-7 mvb-12 mxt-1 myo-3 myrf-1 myrf-2 mys-1 mys-4 mzt-1 nac-1
nac-3 nap-1 nape-1 nars-1 nas-10 nasp-1 nasp-2 natb-1 natc-1 nath-10 nbet-1 ncap-1 ncbp-1 ncbp-2 nck-1 ncs-2 ncs-3 ncs-4 ncs-5 ndc-80 ndk-1 nduf-2.2 nduf-6 nduf-7 nduf-9
ndx-6 ned-8 nefr-1 nemp-1 nep-26 nex-1 nex-2 nfi-1 nfm-1 nfx-1 nfya-1 nfyc-1 nhl-2 nhl-3 nhr-1 nhr-104 nhr-105 nhr-119 nhr-12 nhr-13 nhr-132 nhr-134 nhr-142 nhr-145 nhr-154
nhr-184 nhr-190 nhr-22 nhr-228 nhr-255 nhr-256 nhr-32 nhr-35 nhr-40 nhr-47 nhr-48 nhr-49 nhr-58 nhr-59 nhr-64 nhr-66 nhr-78 nhr-87 nhx-5 nifk-1 nipa-1 nipi-3 nit-1 nkat-3 nkb-1
nkb-3 nlg-1 nlp-4 nmad-1 nmat-2 nmt-1 nmtn-1 noca-1 nog-1 nol-10 nol-14 nol-56 nol-58 nol-6 nola-3 nono-1 nop-1 nos-3 npp-1 npp-10 npp-11 npp-12 npp-13 npp-14 npp-15
npp-16 npp-18 npp-19 npp-2 npp-20 npp-21 npp-22 npp-23 npp-24 npp-25 npp-3 npp-5 npp-6 npp-7 npp-8 npp-9 npr-2 npr-23 npr-6 npr-9 nprt-1 nra-2 nra-4 nrd-1 nrde-2
nrde-4 nrf-5 nrx-1 nsf-1 nspc-17 nspe-8 nspf-1 nst-1 nstp-10 nstp-8 nsun-1 nsun-4 nsun-5 ntl-11 ntl-2.1 ntl-4 nuaf-1 nubp-1 nucb-1 nud-1 num-1 nuo-1 nuo-2 nuo-3 nuo-6
nurf-1 nxf-1 nxt-1 nyn-2 oaz-1 odr-4 oga-1 ogt-1 oig-1 oig-2 oig-5 ooc-3 ooc-5 orc-1 orc-3 orc-4 orc-5 osgl-1 ost-1 ostb-1 ostd-1 ostf-4 otub-1 otub-2 otub-4
oxy-5 paa-1 pab-1 pab-2 pabp-2 pafo-1 pag-3 pak-1 pak-2 pals-22 pals-27 pan-1 panl-3 paqr-1 paqr-2 par-2 par-5 parn-1 pars-2 pas-1 pas-3 pas-4 pas-5 pas-6 pas-7
pash-1 pat-10 pat-3 pat-4 patr-1 pbrm-1 pbs-1 pbs-2 pbs-3 pbs-4 pbs-6 pbs-7 pcaf-1 pcca-1 pcf-11 pch-2 pck-1 pck-2 pcm-1 pcmd-1 pcn-1 pcp-5 pcrg-1 pct-1 pde-12
pde-2 pde-4 pde-6 pdhb-1 pdhk-2 pdi-1 pdi-2 pdi-3 pdi-6 pdl-1 pdp-1 pdr-1 pdxk-1 pelo-1 pen-2 perm-3 pes-5 pes-9 pfd-1 pfd-3 pfd-4 pfd-5 pfd-6 pfkb-1.1 pfn-3
pfs-2 pgal-1 pgam-5 pges-2 pghm-1 pgk-1 pgp-2 phb-1 phb-2 phf-10 phf-14 phf-30 phf-34 phip-1 phm-2 pho-11 phy-2 pid-3 pif-1 pifk-1B pig-1 piga-1 pigb-1 pigm-1 pigx-1
piit-1 pik-1 pinn-1 pir-1 pis-1 pisy-1 pix-1 pkc-1 pkc-3 pkg-2 plc-4 pld-1 plk-1 plp-1 plp-2 plpp-1.3 plrg-1 pmk-2 pmp-3 pnc-1 pnn-1 pola-1 pole-1 pole-4 polh-1
polk-1 polq-1 pop-1 popl-7 pot-1 ppfr-1 ppfr-2 ppfr-4 ppgn-1 pph-4.1 pph-4.2 pph-5 ppk-1 ppk-2 ppk-3 ppm-1.A ppm-1.D ppm-1.G ppm-1.H ppm-2 pptr-2 pqbp-1.1 pqn-20 pqn-21 pqn-27
pqn-39 pqn-41 pqn-48 pqn-51 pqn-53 pqn-59 pqn-62 pqn-68 pqn-70 pqn-80 pqn-87 praf-3 prcc-1 pri-1 pri-2 prkl-1 prmt-1 pro-1 pro-3 prp-17 prp-19 prp-21 prp-31 prp-4 prp-6
prp-8 prpf-4 prx-19 pry-1 psf-1 psf-2 psf-3 ptl-1 ptp-2 ptp-3 ptr-15 ptr-4 ptrn-1 puf-12 puf-9 pus-1 pvf-1 pxd-1 pxn-1 pyp-1 pyr-1 qars-1 rab-1 rab-11.1 rab-14
rab-18 rab-3 rab-39 rab-5 rab-6.2 rab-7 rab-8 rabn-5 rabx-5 rack-1 rad-23 rad-50 rad-51 rad-54.L rad-54.L2 rad-8 rae-1 ragc-1 ran-1 ran-3 ran-4 ran-5 rars-1 rbbp-5 rbc-1
rbc-2 rbd-1 rbf-1 rbg-1 rbg-2 rbg-3 rbm-12 rbm-25 rbm-28 rbm-3.1 rbm-3.2 rbm-39 rbm-42 rbm-5 rbm-7 rbmx-2 rbr-2 rbx-1 rbx-2 rcor-1 rcq-5 rde-1 rde-10 rde-12 rde-2
rde-3 rde-4 rde-8 rec-1 reps-1 rer-1 ret-1 rfc-1 rfc-2 rfc-4 rfl-1 rfp-1 rft-2 rga-1 rga-2 rga-4 rga-8 rgef-1 rgr-1 rgs-1 rgs-4 rgs-5 rgs-6 rha-1 rha-2
rheb-1 rib-2 ribo-1 ric-3 ric-7 rict-1 rig-5 rig-6 ril-1 ril-2 riok-1 rmd-2 rme-1 rme-6 rme-8 rmh-2 rnf-1 rnf-121 rnh-1.0 rnh-2 rnp-2 rnp-5 rnp-6 rnr-1 rnst-2
rnt-1 rod-1 rog-1 rol-3 rol-8 rom-4 rom-5 romo-1 rop-1 row-1 rpa-1 rpa-2 rpac-19 rpap-2 rpb-10 rpb-11 rpb-12 rpb-3 rpb-4 rpb-5 rpb-6 rpb-7 rpb-8 rpc-1 rpia-1
rpl-10a rpl-10L rpl-11.1 rpl-11.2 rpl-12 rpl-13 rpl-14 rpl-15 rpl-17 rpl-18 rpl-18A rpl-19 rpl-21 rpl-22 rpl-23 rpl-23A.2 rpl-24 rpl-26 rpl-28 rpl-29 rpl-3 rpl-30 rpl-31 rpl-32 rpl-34
rpl-35 rpl-35A rpl-36 rpl-36A rpl-37A rpl-38 rpl-39 rpl-4 rpl-41.2 rpl-5 rpl-6 rpl-7 rpl-7A rpl-8 rpl-9 rplp-0 rplp-2.2 rpn-1 rpn-11 rpn-12 rpn-13 rpn-2 rpn-3 rpn-5 rpn-6.1
rpn-7 rpn-8 rpn-9 rpoa-1 rpoa-12 rps-10 rps-11 rps-12 rps-13 rps-14 rps-15 rps-15A rps-17 rps-18 rps-19 rps-2 rps-20 rps-21 rps-23 rps-24 rps-25 rps-26 rps-27 rps-27A rps-28
rps-29 rps-3 rps-3A rps-4 rps-5 rps-6 rps-7 rps-8 rps-9 rpsa-1 rpt-1 rpt-2 rpt-3 rpt-4 rpt-5 rpt-6 rpy-1 rrc-1 rrf-2 rrf-3 rrp-1 rrsr-1 rsa-1 rsa-2 rsd-3
rsf-1 rskd-1 rskn-1 rskn-2 rsl-24D1 rsp-1 rsp-2 rsp-3 rsp-5 rsp-6 rsp-7 rsp-8 rsr-1 rsr-2 rsu-1 rsy-1 rtfo-1 rund-1 ruvb-1 ruvb-2 sacm-1L sad-1 saeg-2 sam-4 sams-3
san-1 saps-1 sar-1 sars-1 sars-2 sart-3 sas-4 sas-5 sas-6 sav-1 sax-1 sax-2 sax-7 sbt-1 sca-1 scc-1 scc-2 scc-3 scd-1 sco-1 scp-1 scpl-1 scpl-3 scpl-4 scrm-3
scyl-1 sdc-1 sdc-2 sdc-3 sdha-1 sdhb-1 sdhd-1 sdz-1 seb-3 sec-12 sec-15 sec-16A.1 sec-16A.2 sec-22 sec-23 sec-24.1 sec-3 sec-31 sec-5 sec-61.A sec-61.B sec-61.G seip-1 sek-3 sel-1
sel-10 sel-12 sel-2 sel-5 sel-9 selt-1.1 sem-5 sep-1 serp-1.1 set-10 set-11 set-16 set-17 set-2 set-21 set-26 set-3 set-4 set-6 sft-1 sft-4 sftb-1 sftb-2 sftd-3 sfxn-1.2
sfxn-5 sgn-1 sgt-1 shc-1 shk-1 shw-1 simr-1 sin-3 sip-1 sir-2.1 sir-2.2 ska-1 ska-3 skih-2 skn-1 skpt-1 skr-1 skr-16 skr-19 slc-25A32 slc-25A37 slc-25A42 slc-25A46 slc-30A5 slc-30A9
slc-36.4 slc-46A slc-9B.2 sld-2 slo-2 slrp-1 sly-1 smc-3 smc-4 smc-5 smc-6 smcl-1 smg-1 smg-2 smg-5 smg-8 smgl-1 smgl-2 smn-1 smo-1 smp-1 smr-1 sms-2 sms-3 smu-1
smu-2 sna-1 sna-2 snai-1 snap-1 snb-1 snf-1 snf-11 snf-6 snfc-5 sng-1 snn-1 snpc-1.1 snpc-3.4 snpc-4 snpn-1 snr-1 snr-2 snr-3 snr-4 snr-5 snr-6 snr-7 snrp-27 snrp-40.1
snt-1 snt-2 snt-3 snt-4 snu-23 snu-66 snx-1 snx-13 snx-17 snx-3 soc-2 sod-1 sod-2 sol sol-1 sop-2 sop-3 sor-3 sorf-1 spas-1 spat-1 spat-2 spat-3 spc-1 spcs-1
spcs-2 spd-1 spd-2 spd-5 spdl-1 spds-1 spe-17 spe-39 spe-46 spe-48 spe-6 spg-20 spg-7 sphk-1 spk-1 spn-4 spo-11 spon-1 spp-22 spr-1 spr-2 spr-4 spt-16 spt-5 sqd-1
sql-1 sqst-1 sqt-1 sqv-1 sqv-3 sqv-5 sqv-6 sqv-8 srbc-82 srd-4 sre-1 sre-22 sre-23 srf-3 srh-16 srh-17 srh-170 srh-171 srh-2 srh-269 srh-89 srh-99 sri-19 sri-5 srm-3
srp-7 SRP54 srpa-68 srpa-72 srr-10 srz-42 srz-97 ssb-1 ssl-1 ssu-2 ssup-72 sta-1 stam-1 stau-1 stc-1 stdh-1 stg-1 sti-1 stip-1 stl-1 stn-1 stn-2 str-12 strl-1 strm-1
stt-3 suca-1 sucg-1 sucl-1 suco-1 suds-3 sul-1 sulp-1 sulp-8 sumv-1 sup-1 sup-10 sup-17 sup-35 sup-36 sup-46 sup-9 supr-1 sur-2 sur-7 sut-2 svh-2 svop-1 swd-2.2 swp-1
sws-1 swsn-1 swsn-2.2 swsn-3 swsn-4 swsn-6 swsn-9 swt-1 syd-2 syf-1 syf-2 syg-2 sym-3 sym-4 symk-1 syp-3 sys-1 syx-16 syx-5 szy-2 szy-20 taap-1 tac-1 tads-1 taf-10
taf-11.1 taf-11.3 taf-12 taf-3 taf-4 taf-5 taf-6.2 taf-7.1 taf-7.2 taf-8 tag-120 tag-123 tag-124 tag-131 tag-243 tag-266 tag-267 tag-273 tag-275 tag-278 tag-280 tag-281 tag-294 tag-30 tag-322
tag-325 tag-335 tag-340 tag-342 tag-353 tag-51 tag-52 tag-65 tag-72 tag-77 tam-1 tank-1 tap-1 tars-1 tasp-1 tat-1 tatn-1 tax-6 tba-1 tba-2 tbb-1 tbb-2 tbb-6 tbc-1 tbc-11
tbc-14 tbc-18 tbc-20 tbc-3 tbc-6 tbca-1 tbcb-1 tbcd-1 tbck-1 tbg-1 tcab-1 tceb-3 tcer-1 tcl-2 tctn-1 tdp-1 teg-1 teg-4 ten-1 tent-5 tep-1 test-1 tfg-1 tftc-1 tgn-38
thoc-1 thoc-3 thoc-5 thoc-7 tiar-1 tiar-2 tim-1 timm-17B.1 timm-23 tin-13 tin-9.1 tin-9.2 tipn-1 tkt-1 tlf-1 tln-1 tlp-1 tmbi-4 tmc-2 tmd-2 tmed-1 tmed-10 tmed-3 tmed-4 tmem-107
tns-1 tnt-2 toc-1 toca-1 toe-1 tofu-1 tofu-5 tol-1 tomm-20 tomm-40 tomm-70 top-2 tos-1 tost-1 tpk-1 tpp-2 tppp-1 tra-4 tram-1 trap-1 trap-2 trap-3 trap-4 tre-1 tres-1
tric-1B.2 trm-1 trm-2A trpp-10 trpp-6 trpp-9 trr-1 trxr-1 try-3 try-5 tsfm-1 tsn-1 tsp-12 tsp-14 tsp-19 tsp-21 tsp-6 tsp-7 tsp-8 ttb-1 ttbk-5 ttc-37 ttc-4 ttc-7 ttll-4
ttll-5 ttn-1 ttr-16 ttr-17 ttr-29 ttr-36 ttr-39 ttr-45 ttr-47 ttr-6 ttx-7 ttyh-1 tub-2 tufm-1 tufm-2 tut-2 twf-2 twk-13 twk-17 twk-23 twk-24 twk-28 twk-31 twk-43 twk-5
txbp-3 txdc-9 txt-13 txt-14 txt-19 uaf-2 uba-1 uba-2 uba-5 ubc-12 ubc-15 ubc-18 ubc-19 ubc-23 ubc-25 ubc-3 ubc-6 ubc-7 ubc-9 ubh-4 ubl-5 ubq-1 ubq-2 ubql-1 ubr-1
ubr-4 ubr-5 ubxn-1 ubxn-2 ubxn-3 ubxn-4 ubxn-6 ucr-1 ucr-2.1 ucr-2.2 uev-1 ufc-1 ufd-1 ufd-2 ufd-3 uggt-1 ugt-18 ugt-20 ugt-26 ugt-28 ugt-50 ulp-2 umps-1 unc-1 unc-108
unc-11 unc-112 unc-115 unc-116 unc-119 unc-120 unc-13 unc-130 unc-132 unc-14 unc-15 unc-16 unc-18 unc-23 unc-25 unc-26 unc-27 unc-29 unc-30 unc-33 unc-36 unc-37 unc-38 unc-40 unc-41
unc-43 unc-45 unc-46 unc-47 unc-49 unc-50 unc-53 unc-54 unc-55 unc-57 unc-58 unc-59 unc-60 unc-61 unc-62 unc-69 unc-7 unc-70 unc-73 unc-76 unc-8 unc-80 unc-83 unc-84 unc-85
unc-87 unc-89 unc-94 unc-95 unc-97 unc-98 unk-1 upb-1 uri-1 urm-1 usip-1 uso-1 usp-14 usp-3 usp-33 usp-39 usp-46 usp-48 usp-5 utp-20 utx-1 uvs-1 vab-10 vab-8 vang-1
vars-1 vbh-1 vdac-1 vha-1 vha-10 vha-12 vha-13 vha-14 vha-15 vha-16 vha-19 vha-4 vha-8 vha-9 vhp-1 vig-1 viln-1 vnut-1 vpr-1 vps-15 vps-18 vps-2 vps-20 vps-24 vps-25
vps-26 vps-28 vps-32.1 vps-33.1 vps-33.2 vps-35 vps-36 vps-37 vps-39 vps-4 vps-45 vps-50 vps-51 vps-52 vps-60 wago-4 wah-1 wapl-1 wdfy-2 wdr-20 wdr-23 wdr-46 wdr-48 wdr-5.1 wdr-5.2
wdr-5.3 wdr-60 wee-1.3 wht-3 wip-1 wrb-1 wrm-1 wrt-3 wrt-5 wts-1 wve-1 wwp-1 xbp-1 xbx-6 xnd-1 xnp-1 xol-1 xpa-1 xpf-1 xpo-1 xpo-2 xpo-3 xrep-4 Y54G9A.7 Y73E7A.6
Y74C10AM.1 yars-2 zen-4 zfp-1 zfp-2 zfp-3 zhit-1 zhit-3 zig-1 zig-12 zig-7 zip-1 zip-2 zip-4 zipt-1 zipt-11 zipt-2.4 zipt-7.2 zipt-9 znf-207 znf-598 zoo-1 ztf-13 ztf-17 ztf-18
ztf-3 ztf-7 ztf-9 zwl-1 zyg-1 zyg-11 zyg-8 zyg-9
